regulation of cyclic nucleotide-gated ion channel activity
Danio rerio, Gene Ontology annotations

Any process that modulates the frequency, rate or extent of cyclic nucleotide-gated ion channel activity.

Identifier: GO:1902159
Synonyms: regulation of cyclic nucleotide activated ion channel activity; regulation of cyclic nucleotide gated ion channel activity; regulation of cyclic nucleotide-activated ion channel activity
Parent terms: is a regulation of transmembrane transporter activity
Aspect: biological process
Evidence codes: IMP mutant phenotype; IPI physical interaction

Genes annotated directly (1):
- nudt9 (nudix (nucleoside diphosphate linked moiety X)-type motif 9): involved in, IMP PMID:31844070; IPI with trpm2 PMID:31844070
